RERF-LC-KJ
Homo sapiens, Harmonizome dataset Sanger Dependency Map Cancer Cell Line Proteomics

cell line derived from Non-Small Cell Lung Carcinoma Tumour (Cell Model Passports, SIDM00356)

Link: https://cellmodelpassports.sanger.ac.uk/passports/SIDM00356
Set type: cell line
Association: gene-cell line associations by differential expression of genes across cell lines
Measurement: protein expression by mass spectrometry

Higher abundance (99):
- S100P (S100 calcium binding protein P)
- ACP2 (acid phosphatase 2, lysosomal)
- SEC23IP (SEC23 interacting protein)
- CHMP1B (charged multivesicular body protein 1B)
- DDAH1 (dimethylarginine dimethylaminohydrolase 1)
- NIT1 (nitrilase 1)
- GOLM1 (golgi membrane protein 1)
- SIPA1 (signal-induced proliferation-associated 1)
- BCAS1 (brain enriched myelin associated protein 1)
- C1orf52 (chromosome 1 open reading frame 52)
- AZGP1 (alpha-2-glycoprotein 1, zinc-binding)
- FAM8A1 (family with sequence similarity 8 member A1)
- S100A11 (S100 calcium binding protein A11)
- NT5C2 (5'-nucleotidase, cytosolic II)
- PSCA (prostate stem cell antigen)
- PTTG1IP (PTTG1 interacting protein)
- TOM1 (target of myb1 membrane trafficking protein)
- NHERF2 (NHERF family PDZ scaffold protein 2)
- ATG5 (autophagy related 5)
- SCAMP3 (secretory carrier membrane protein 3)
- SNAP29 (synaptosome associated protein 29)
- SSR1 (signal sequence receptor subunit 1)
- SH3GLB1 (SH3 domain containing GRB2 like, endophilin B1)
- DYNLL1P7 (dynein light chain LC8-type 1 pseudogene 7)
- TSTD1 (thiosulfate sulfurtransferase like domain containing 1)
- DHCR24 (24-dehydrocholesterol reductase)
- SPEN (spen family transcriptional repressor)
- CPS1 (carbamoyl-phosphate synthase 1)
- DBT (dihydrolipoamide branched chain transacylase E2)
- TRRAP (transformation/transcription domain associated protein)
- COMT (catechol-O-methyltransferase)
- SLC38A10 (solute carrier family 38 member 10)
- SEC16A (SEC16 homolog A, endoplasmic reticulum export factor)
- CLASP1 (cytoplasmic linker associated protein 1)
- DAP (death associated protein)
- SLC17A5 (solute carrier family 17 member 5)
- MCFD2 (multiple coagulation factor deficiency 2, ER cargo receptor complex subunit)
- ACADM (acyl-CoA dehydrogenase medium chain)
- CNPY2 (canopy FGF signaling regulator 2)
- ABCD3 (ATP binding cassette subfamily D member 3)
- AGA (aspartylglucosaminidase)
- ACSL1 (acyl-CoA synthetase long chain family member 1)
- OXLD1 (oxidoreductase like domain containing 1)
- ASAH1 (N-acylsphingosine amidohydrolase 1)
- GM2A (ganglioside GM2 activator)
- ACP6 (acid phosphatase 6, lysophosphatidic)
- SLC6A6 (solute carrier family 6 member 6)
- AHCYL2 (adenosylhomocysteinase like 2)
- SUMF1 (sulfatase modifying factor 1)
- NANS (N-acetylneuraminate synthase)
- P4HB (prolyl 4-hydroxylase subunit beta)
- NCSTN (nicastrin)
- PGM3 (phosphoglucomutase 3)
- DHRS7 (dehydrogenase/reductase 7)
- USO1 (USO1 vesicle transport factor)
- CLU (clusterin)
- PTGFRN (prostaglandin F2 receptor inhibitor)
- SYPL1 (synaptophysin like 1)
- PDIA6 (protein disulfide isomerase family A member 6)
- GLMP (glycosylated lysosomal membrane protein)
- GOLGA5 (golgin A5)
- MIA3 (MIA SH3 domain ER export factor 3)
- TXNRD2 (thioredoxin reductase 2)
- SEC22B (SEC22 homolog B, vesicle trafficking protein)
- FKBP2 (FKBP prolyl isomerase 2)
- HS2ST1 (heparan sulfate 2-O-sulfotransferase 1)
- FURIN (furin, paired basic amino acid cleaving enzyme)
- GRIPAP1 (GRIP1 associated protein 1)
- CIB1 (calcium and integrin binding 1)
- AGL (amylo-alpha-1,6-glucosidase and 4-alpha-glucanotransferase)
- SPINT2 (serine peptidase inhibitor, Kunitz type 2)
- LOC105369582
- GSTK1 (glutathione S-transferase kappa 1)
- PBXIP1 (PBX homeobox interacting protein 1)
- MUC1 (mucin 1, cell surface associated)
- PGRMC2 (progesterone receptor membrane component 2)
- S100A13 (S100 calcium binding protein A13)
- PDXDC1 (pyridoxal dependent decarboxylase domain containing 1)
- NAPRT (nicotinate phosphoribosyltransferase)
- AGR2 (anterior gradient 2, protein disulphide isomerase family member)
- MSLN (mesothelin)
- APLP2 (amyloid beta precursor like protein 2)
- ALG13 (ALG13 UDP-N-acetylglucosaminyltransferase subunit)
- MPZL2 (myelin protein zero like 2)
- PPP6R2 (protein phosphatase 6 regulatory subunit 2)
- TMEM59 (transmembrane protein 59)
- FAM20B (FAM20B glycosaminoglycan xylosylkinase)
- S100A6 (S100 calcium binding protein A6)
- TMED5 (transmembrane p24 trafficking protein 5)
- CLDN7 (claudin 7)
- CPD (carboxypeptidase D)
- SDF2L1 (stromal cell derived factor 2 like 1)
- PSAP (prosaposin)
- RNASET2 (ribonuclease T2)
- NUCB2 (nucleobindin 2)
- ZBTB48 (zinc finger and BTB domain containing 48)
- MYDGF (myeloid derived growth factor)
- CST3 (cystatin C)
- MCEE (methylmalonyl-CoA epimerase)

Lower abundance (97):
- MFN2 (mitofusin 2)
- MTA2 (metastasis associated 1 family member 2)
- PES1 (pescadillo ribosomal biogenesis factor 1)
- POLR2E (RNA polymerase II, I and III subunit E)
- GRHL2 (grainyhead like transcription factor 2)
- CATSPER3 (cation channel sperm associated 3)
- KMT2A (lysine methyltransferase 2A)
- THRAP3 (thyroid hormone receptor associated protein 3)
- DCTPP1 (dCTP pyrophosphatase 1)
- TIMM10 (translocase of inner mitochondrial membrane 10)
- NPR2 (natriuretic peptide receptor 2)
- USP28 (ubiquitin specific peptidase 28)
- KHK (ketohexokinase)
- HNRNPA1 (heterogeneous nuclear ribonucleoprotein A1)
- DCP1A (decapping mRNA 1A)
- LMNB1 (lamin B1)
- UHRF1 (ubiquitin like with PHD and ring finger domains 1)
- NOP10 (NOP10 ribonucleoprotein)
- UTP18 (UTP18 small subunit processome component)
- RBMX (RNA binding motif protein X-linked)
- TOP2A (DNA topoisomerase II alpha)
- SMARCA5 (SNF2 related chromatin remodeling ATPase 5)
- CHD4 (chromodomain helicase DNA binding protein 4)
- AKAP8L (A-kinase anchoring protein 8 like)
- TRO (trophinin)
- ARL6IP4 (ARF like GTPase 6 interacting protein 4)
- KRT33B (keratin 33B)
- PTP4A2 (protein tyrosine phosphatase 4A2)
- PDE6D (phosphodiesterase 6D)
- ZC3H18 (zinc finger CCCH-type containing 18)
- THOC5 (THO complex subunit 5)
- HNRNPL (heterogeneous nuclear ribonucleoprotein L)
- NCBP1 (nuclear cap binding protein subunit 1)
- HNRNPU (heterogeneous nuclear ribonucleoprotein U)
- RCC1 (regulator of chromosome condensation 1)
- TAS2R13 (taste 2 receptor member 13)
- RUNX1 (RUNX family transcription factor 1)
- WNT9A (Wnt family member 9A)
- RBM4B (RNA binding motif protein 4B)
- OSBPL1A (oxysterol binding protein like 1A)
- HNF1A (HNF1 homeobox A)
- HNRNPAB (heterogeneous nuclear ribonucleoprotein A/B)
- SRSF10 (serine and arginine rich splicing factor 10)
- SRSF7 (serine and arginine rich splicing factor 7)
- WDR82 (WD repeat domain 82)
- UCP1 (uncoupling protein 1)
- ME2 (malic enzyme 2)
- MMP3 (matrix metallopeptidase 3)
- WDR74 (WD repeat domain 74)
- SLX9 (SLX9 ribosome biogenesis factor)
- TERF2IP (TERF2 interacting protein)
- ZFAND1 (zinc finger AN1-type containing 1)
- PDS5B (PDS5 cohesin associated factor B)
- PHF14 (PHD finger protein 14)
- SAP30BP (SAP30 binding protein)
- TCN1 (transcobalamin 1)
- PNPO (pyridoxamine 5'-phosphate oxidase)
- YBX1 (Y-box binding protein 1)
- EHMT2 (euchromatic histone lysine methyltransferase 2)
- DDX21 (DExD-box helicase 21)
- DKC1 (dyskerin pseudouridine synthase 1)
- MTA1 (metastasis associated 1)
- RSF1 (remodeling and spacing factor 1)
- MGLL (monoglyceride lipase)
- FRA1D (fragile site, aphidicolin type, common, fra(1)(p22))
- POLR2B (RNA polymerase II subunit B)
- ACTL6A (actin like 6A)
- PNMA1 (PNMA family member 1)
- BOP1 (BOP1 ribosomal biogenesis factor)
- ELAVL1 (ELAV like RNA binding protein 1)
- KPNA2 (karyopherin subunit alpha 2)
- POLR2F (RNA polymerase II, I and III subunit F)
- CS (citrate synthase)
- TEX10 (testis expressed 10)
- TCOF1 (treacle ribosome biogenesis factor 1)
- DHX9 (DExH-box helicase 9)
- RNF103 (ring finger protein 103)
- LBR (lamin B receptor)
- ADAMTS12 (ADAM metallopeptidase with thrombospondin type 1 motif 12)
- FOXK1 (forkhead box K1)
- RER1 (retention in endoplasmic reticulum sorting receptor 1)
- SZRD1 (SUZ RNA binding domain containing 1)
- GATAD2A (GATA zinc finger domain containing 2A)
- WDR18 (WD repeat domain 18)
- MCM3AP (minichromosome maintenance complex component 3 associated protein)
- FSD1 (fibronectin type III and SPRY domain containing 1)
- NUP133 (nucleoporin 133)
- CSTF2T (cleavage stimulation factor subunit 2 tau variant)
- HMG20A (high mobility group 20A)
- NELFCD (negative elongation factor complex member C/D)
- ZC3H13 (zinc finger CCCH-type containing 13)
- TARDBP (TAR DNA binding protein)
- LSG1 (large 60S subunit nuclear export GTPase 1)
- KDM3B (lysine demethylase 3B)
- DIAPH3 (diaphanous related formin 3)
- HNRNPR (heterogeneous nuclear ribonucleoprotein R)
- RBM39 (RNA binding motif protein 39)
